PMC4597608-12979 2015 42 MOESM2 ESM.xls-down Q2 Vs Q4-Unnamed 13
Homo sapiens, Enrichr library Rummagene signatures

Study: PMC4597608
Set type: gene sets mined from supplementary tables of open-access papers
Resource: https://rummagene.com/

Labelled down (559):
AAGAB, ABCA13, ABCC1, ABHD2, ACACA, ACAP2, ACER2, ACTR10, ACVR2A, ADD3, ADGRL2, ADSL, AEBP2, AFAP1, AFG3L2, AGAP1, AGO3, AGTPBP1, AHCY, AIG1, AKAP10, AKT3, AMBRA1, ANKLE2, ANKRD13C,
ANKRD17, ANTXR1, ARHGAP17, ARHGAP26, ARHGEF12, ARID1B, ARID3B, ARL15, ARMH3, ARVCF, ASAP1, ASH2L, ASPH, ASXL1, ATF2, ATIC, ATM, ATP5PD, ATP6V1E1, ATP8A1, ATP9B, ATXN10, ATXN2, AURKB, AXIN1,
BACH2, BANP, BBX, BCL11B, BFAR, BIRC6, BLNK, BRAF, BRAP, BRCA1, BRWD1, BUD23, CAMK4, CAMKMT, CAMSAP1, CAPNS1, CAPRIN1, CAPZA1, CAST, CBFA2T2, CCAR1, CCDC134, CCDC47, CCDC50, CCDC88C,
CCSER2, CCT3, CD53, CDC27, CDK17, CDK8, CDYL, CERS6, CFLAR, CHAF1A, CLASP1, CLASP2, CLK1, CLK2, CLNS1A, CLPX, CNOT1, CNOT2, CNOT6L, CNST, CNTNAP3, CNTNAP3B, CNTNAP3C, COG2, CORO1C,
CRIM1, CRLF3, CRLS1, CS, CSRNP2, CTBP2, CTDSPL2, CXXC5, CYRIB, DAB1, DAP3, DAZAP1, DCAF6, DCAF8, DDI2, DDX11, DDX11L8, DDX12P, DDX55, DDX6, DENND1A, DHRSX, DKC1, DLGAP1, DLST,
DMXL2, DNAI4, DNAJC3, DNMT3B, DUSP3, DYM, DYNC2I1, DYRK1A, ECPAS, EDC3, EIF4G3, ELF2, ELP2, ELP3, EMC3, EML2, EML4, ENGASE, ENOPH1, EPB41, EPS15, EPS15L1, ERBIN, ERCC6L2, ESYT2,
ETFA, EXOC6B, EXOSC1, EXT1, EXT2, EYA3, FAM114A2, FAM120A, FAM185A, FARP2, FBXO31, FBXO7, FBXW4, FCSK, FGGY, FIP1L1, FKBP5, FLI1, FNBP1, FNDC3B, FNIP1, FNTA, FOXK2, FOXP1, FRYL,
FUT8, G3BP1, GABPB1, GALK2, GCLC, GCLM, GDI2, GLS, GNB1, GOLGA4, GON4L, GPATCH2L, GPHRA, GPHRB, GPI, GRB10, GSK3B, GTF2H2, GTF2H2C, GTF2H2C_2, GTF2I, GTF2IRD2, GTF2IRD2B, HACE1, HBS1L,
HERC1, HERPUD2, HGS, HIKESHI, HIPK2, HMGCS1, HNRNPC, HNRNPCL1, HNRNPCL2, HNRNPCL4, HP1BP3, HPS4, HROB, HUWE1, IBTK, ICE2, IKZF1, ILKAP, INO80, INTS2, INTS4, IRAG2, ITCH, ITGB6, KDM1A,
KDM2A, KDM4B, KDM8, KEAP1, KHDC4, KIF17, KIF26B, KLHDC10, KLHL2, KLHL20, KLHL8, KMT2C, KMT2E, KPNB1, LARP1B, LARP4, LCLAT1, LCOR, LDLR, LDLRAD4, LEPROTL1, LMBR1, LPAR1, LPIN1, LPP,
LRBA, LRCH3, LRP5, LRRC37A, LRRC37A2, LRRC37A3, LRRC37B, LRRK1, LSM14A, LZIC, MAN1A2, MAN2B2, MAP2K4, MAP3K5, MAPK9, MARCHF6, MARK3, MCCC2, MCUB, MED13L, METTL3, MGA, MIB1, MIGA1, MINDY3,
MKLN1, MPHOSPH8, MRPS35, MRTFA, MTHFD1L, MTMR3, MVB12B, MYLK, MYO10, MYO9B, N4BP2L2, NAP1L4, NBAS, NBEA, NDUFA10, NDUFB2, NEK7, NEK9, NFAT5, NFATC3, NID2, NLK, NMRAL1, NPAT, NPLOC4,
NRDC, NRIP1, NSUN2, NUP153, NUP155, NUP42, NUP43, NUP54, NUP62CL, ODR4, OGDH, OMA1, ORC4, PAN3, PAPOLG, PARP8, PATL1, PCMT1, PCNX1, PCNX2, PDE8A, PDK1, PDS5A, PDS5B, PDSS1,
PDXK, PEDS1, PEDS1-UBE2V1, PGLS, PHAF1, PHC3, PHIP, PI4KA, PIK3C3, PIK3CD, PIP5K1A, PITPNB, PLCB1, PLEKHM1, POM121, POM121B, POM121C, POMT1, POPDC1, PPFIA1, PPM1B, PPP1CB, PPP2R3B, PPP4R1, PRDM2,
PREX1, PRKCA, PRKCB, PRKCI, PRRC2B, PSEN1, PTDSS1, PTGES3, PTPN12, PTPN14, PUM1, PUS7, QDPR, QTMAN, R3HDM1, RAB11FIP1, RAB3IP, RABEPK, RABL2A, RABL2B, RAD23B, RAD51B, RAD54L2, RALY, RAN,
RB1CC1, RBM33, RBM39, RBM4B, RBM5, RCBTB2, RELL1, REPS1, RERE, RFC4, RHBDD1, RHEB, RHOT1, RICTOR, RNF13, RNF149, RNF19B, RNF38, RPA2, RPL13, RPL23A, RPL5, RPS3A, RPS6KA1, RRBP1,
RSF1, RSRC1, RTN4, RUNX1, RYK, SAMD3, SAP130, SATB1, SCAF8, SCFD1, SCLT1, SCUBE3, SDAD1, SDHAF2, SEC11A, SEC22A, SEC24A, SEC31A, SELENOI, SETD2, SETD3, SFXN5, SGMS1, SIRT5, SLC30A6,
SLC30A7, SLC37A3, SLC38A1, SLC71A2, SLC7A6, SLC9D1, SLMAP, SLTM, SMARCC1, SMN1, SMN2, SND1, SNX1, SNX27, SNX5, SOAT1, SOS2, SPAG9, SPG21, SPIN1, SRBD1, SRSF4, SSH2, STARD10, STAU2,
STIM1, STK40, STRBP, STT3B, STX5, STX6, SUCLG2, SUGP1, SUPT20H, SUZ12, SYMPK, TADA2A, TAOK3, TBC1D1, TBC1D4, TBCD, TBCEL, TCF4, TDRD3, TENT2, TENT4A, TEP1, TEX10, TFCP2, TFRC,
TGIF2, TIMM23, TIMM23B, TIMMDC1, TMEM131L, TMEM181, TMEM245, TMEM259, TMEM268, TMEM50A, TMTC2, TNPO1, TNPO3, TNRC6C, TPM4, TRA2B, TRAF5, TRAPPC8, TRIM35, TRIO, TRIP13, TRMT2B, TRPM7, TSG101, TSLIG1,
TTBK2, TTC13, TTC27, TTC39C, TUBGCP3, TXNDC11, UBA2, UBA52, UBAP2, UBAP2L, UBE2D2, UBE2G1, UBE2K, UBE3A, UBQLN1, UBR5, UBXN7, UHRF2, URI1, USHBP1, USO1, USP14, USP25, USP3, USP34,
USP4, UXS1, VAPB, VGLL4, VMP1, VPS35L, WDR20, WDR27, WDR37, WDR41, WDR7, WTIP, XPNPEP3, XPO1, XPO6, XPR1, XRN2, YEATS2, YWHAE, YY1AP1, ZBTB44, ZC3H7A, ZCCHC7, ZDHHC20, ZDHHC4,
ZFAND6, ZFR, ZFX, ZNF148, ZNF236, ZNF277, ZNF292, ZNF639, ZNF670
